GO term: protein-pyridoxal-5-phosphate linkage via peptidyl-N6-pyridoxal phosphate-L-lysine
Species: Mus musculus
Database: Gene Ontology annotations
Description: The modification of peptidyl-lysine to form N6-pyridoxal phosphate-L-lysine.
Identifier: GO:0018272
Parent terms: is a peptidyl-lysine modification; is a protein-pyridoxal-5-phosphate linkage
Aspect: biological process
Evidence codes: ISO sequence orthology; ISS sequence or structural similarity

Genes annotated directly (1):
- Cth (cystathionine gamma lyase): involved in, ISS; ISO
